CDK18 (cyclin dependent kinase 18)
Homo sapiens, KEA3, HIPPIE library

Content: binding partners from HIPPIE

Interacting proteins (63):
- ACKR2 (atypical chemokine receptor 2)
- APP (amyloid beta precursor protein)
- BAG6 (BAG cochaperone 6)
- CA4 (carbonic anhydrase 4)
- CBY1 (chibby 1, beta catenin antagonist)
- CCDC102B (coiled-coil domain containing 102B)
- CCDC85B (coiled-coil domain containing 85B)
- CCNDBP1 (cyclin D1 binding protein 1)
- CCNK (cyclin K)
- CDC37 (cell division cycle 37, HSP90 cochaperone)
- CDK15 (cyclin dependent kinase 15)
- CDK16 (cyclin dependent kinase 16)
- CDK18 (cyclin dependent kinase 18)
- CDK5 (cyclin dependent kinase 5)
- CTSB (cathepsin B)
- DNLZ (DNL-type zinc finger)
- DPF2 (double PHD fingers 2)
- DUSP7 (dual specificity phosphatase 7)
- EEF2 (eukaryotic translation elongation factor 2)
- EIF3I (eukaryotic translation initiation factor 3 subunit I)
- FAAP100 (FA core complex associated protein 100)
- FGR (FGR proto-oncogene, Src family tyrosine kinase)
- FKBP5 (FKBP prolyl isomerase 5)
- FUBP3 (far upstream element binding protein 3)
- FXR1 (FMR1 autosomal homolog 1)
- GNB4 (G protein subunit beta 4)
- GOLGA2 (golgin A2)
- HEXIM1 (HEXIM P-TEFb complex subunit 1)
- HSP90AA1 (heat shock protein 90 alpha family class A member 1)
- HSP90AB1 (heat shock protein 90 alpha family class B member 1)
- KATNAL1 (katanin catalytic subunit A1 like 1)
- KIFC3 (kinesin family member C3)
- LARP4B (La ribonucleoprotein 4B)
- LARP7 (La ribonucleoprotein 7, transcriptional regulator)
- LZTS2 (leucine zipper tumor suppressor 2)
- MAGED2 (MAGE family member D2)
- MASTL (microtubule associated serine/threonine kinase like)
- MIPOL1 (mirror-image polydactyly 1)
- MTA2 (metastasis associated 1 family member 2)
- MTR (5-methyltetrahydrofolate-homocysteine methyltransferase)
- MTUS2 (microtubule associated scaffold protein 2)
- NSRP1 (nuclear speckle splicing regulatory protein 1)
- NTPCR (nucleoside-triphosphatase, cancer-related)
- P3H1 (prolyl 3-hydroxylase 1)
- PNMA1 (PNMA family member 1)
- PPP2CB (protein phosphatase 2 catalytic subunit beta)
- PPP5C (protein phosphatase 5 catalytic subunit)
- RAB3IP (RAB3A interacting protein)
- RBM4 (RNA binding motif protein 4)
- RPL37A (ribosomal protein L37a)
- SEC23A (SEC23 homolog A, COPII component)
- SEC24D (SEC24 homolog D, COPII component)
- SFXN2 (sideroflexin 2)
- STUB1 (STIP1 homology and U-box containing protein 1)
- TRIM54 (tripartite motif containing 54)
- TRPS1 (transcriptional repressor GATA binding 1)
- TSG101 (tumor susceptibility 101)
- TTC29 (tetratricopeptide repeat domain 29)
- UBL4A (ubiquitin like 4A)
- YWHAB (tyrosine 3-monooxygenase/tryptophan 5-monooxygenase activation protein beta)
- YWHAH (tyrosine 3-monooxygenase/tryptophan 5-monooxygenase activation protein eta)
- YWHAQ (tyrosine 3-monooxygenase/tryptophan 5-monooxygenase activation protein theta)
- YWHAZ (tyrosine 3-monooxygenase/tryptophan 5-monooxygenase activation protein zeta)
